DNA-dependent protein kinase activity
Homo sapiens, Gene Ontology annotations

DNA dependent catalysis of the reaction: ATP + a protein = ADP + a phosphoprotein.

Identifier: GO:0004677
Parent terms: is a protein serine/threonine kinase activity
Aspect: molecular function
Evidence codes: IDA direct assay; IEA electronic annotation; TAS traceable author statement

Genes annotated directly (3):
- ATM (ATM serine/threonine kinase): enables, IDA PMID:15790808
- ATP23 (ATP23 metallopeptidase and ATP synthase assembly factor homolog): enables, TAS PMID:10219089
- PRKDC (protein kinase, DNA-activated, catalytic subunit): enables, IDA PMID:15194694; IEA

Complexes and other annotated entities (1):
- DNA-dependent protein kinase complex: enables, IDA PMID:28840859
